microRNA set: CPSF6
Species: Homo sapiens
Database: miEAA, miRTarBase mature

microRNAs (37):
- hsa-miR-1277-5p
- hsa-miR-1283
- hsa-miR-187-5p
- hsa-miR-192-5p
- hsa-miR-215-5p
- hsa-miR-221-3p
- hsa-miR-222-3p
- hsa-miR-3156-3p
- hsa-miR-3189-5p
- hsa-miR-329-3p
- hsa-miR-362-3p
- hsa-miR-374b-3p
- hsa-miR-3912-3p
- hsa-miR-3941
- hsa-miR-4301
- hsa-miR-4323
- hsa-miR-4511
- hsa-miR-4643
- hsa-miR-466
- hsa-miR-4668-3p
- hsa-miR-4672
- hsa-miR-4690-3p
- hsa-miR-4773
- hsa-miR-4789-3p
- hsa-miR-5089-3p
- hsa-miR-548b-3p
- hsa-miR-548c-3p
- hsa-miR-548v
- hsa-miR-5682
- hsa-miR-5685
- hsa-miR-5689
- hsa-miR-585-5p
- hsa-miR-603
- hsa-miR-605-5p
- hsa-miR-8485
- hsa-miR-889-3p
- hsa-miR-92a-3p
